positive regulation of chondrocyte differentiation
Macaca mulatta, Gene Ontology annotations

Any process that activates or increases the frequency, rate or extent of chondrocyte differentiation.

Identifier: GO:0032332
Synonyms: up regulation of chondrocyte differentiation; up-regulation of chondrocyte differentiation; upregulation of chondrocyte differentiation
Parent terms: is a regulation of chondrocyte differentiation; is a positive regulation of cell differentiation; is a positive regulation of cartilage development
Regulates: positively regulates chondrocyte differentiation
Child terms with annotated genes: positive regulation of chondrocyte development (1)
Aspect: biological process
Evidence codes: IBA biological aspect of ancestor; IEA electronic annotation; ISS sequence or structural similarity

Genes annotated directly (3):
- SOX9 (SRY-box transcription factor 9): involved in, IBA; IEA; ISS
- GDF5 (growth differentiation factor 5): involved in, IBA; IEA
- SOX6 (SRY-box transcription factor 6): involved in, IBA; IEA

Genes annotated directly: involved in, IEA (7):
- ZBTB16 (zinc finger and BTB domain containing 16)
- PKDCC (protein kinase domain containing, cytoplasmic)
- SMAD3 (SMAD family member 3)
- SOX5 (SRY-box transcription factor 5)
- GDF6 (growth differentiation factor 6)
- LOXL2 (lysyl oxidase like 2)
- ZNF219 (zinc finger protein 219)

Further genes annotated to more specific terms (1):
SMAD7
